Organism: Canis lupus familiaris
Source: Gene Ontology annotations
Aspect: molecular function
Evidence codes: IEA electronic annotation

Genes annotated directly: enables, IEA (8):
BMI1, CBX8, CDC20, CDC20B, FBXW7, FZR1, LOC119877539, RING1

Further genes annotated to more specific terms (4):
- PEX12 (peroxisomal biogenesis factor 12)
- PIN1 (peptidylprolyl cis/trans isomerase, NIMA-interacting 1)
- SKP1 (S-phase kinase associated protein 1)
- TRIB3 (tribbles pseudokinase 3)

GO term: ubiquitin-protein transferase activator activity
Binds to and increases the activity of a ubiquitin-protein transferase.
Identifier: GO:0097027
Parent terms: is a enzyme activator activity; is a ubiquitin-protein transferase regulator activity
Child terms with annotated genes: ubiquitin ligase activator activity (7)
